# nucleotide-binding oligomerization domain containing 2 signaling pathway (GO:0070431)

Organism: Homo sapiens
Source: miEAA, GO Annotations indirect mature

microRNAs (112):
- hsa-let-7a-5p
- hsa-miR-1-3p
- hsa-miR-10a-5p
- hsa-miR-122-5p
- hsa-miR-1236-3p
- hsa-miR-124-3p
- hsa-miR-1261
- hsa-miR-1285-3p
- hsa-miR-1303
- hsa-miR-155-5p
- hsa-miR-16-5p
- hsa-miR-186-5p
- hsa-miR-192-5p
- hsa-miR-196a-3p
- hsa-miR-214-5p
- hsa-miR-215-5p
- hsa-miR-24-3p
- hsa-miR-29c-3p
- hsa-miR-30e-5p
- hsa-miR-3125
- hsa-miR-3134
- hsa-miR-3148
- hsa-miR-3153
- hsa-miR-3154
- hsa-miR-3160-3p
- hsa-miR-3161
- hsa-miR-3162-3p
- hsa-miR-3187-5p
- hsa-miR-3190-5p
- hsa-miR-32-5p
- hsa-miR-320a-3p
- hsa-miR-320b
- hsa-miR-320c
- hsa-miR-324-5p
- hsa-miR-335-5p
- hsa-miR-34a-5p
- hsa-miR-3667-5p
- hsa-miR-3675-3p
- hsa-miR-371a-5p
- hsa-miR-371b-5p
- hsa-miR-372-5p
- hsa-miR-373-3p
- hsa-miR-373-5p
- hsa-miR-383-3p
- hsa-miR-3916
- hsa-miR-3919
- hsa-miR-3926
- hsa-miR-4284
- hsa-miR-4300
- hsa-miR-4436a
- hsa-miR-4466
- hsa-miR-451b
- hsa-miR-4534
- hsa-miR-4668-5p
- hsa-miR-4684-5p
- hsa-miR-4696
- hsa-miR-4746-3p
- hsa-miR-4753-5p
- hsa-miR-4797-5p
- hsa-miR-488-3p
- hsa-miR-5000-3p
- hsa-miR-5003-3p
- hsa-miR-508-5p
- hsa-miR-510-3p
- hsa-miR-5189-5p
- hsa-miR-548aa
- hsa-miR-548ap-3p
- hsa-miR-548as-3p
- hsa-miR-548at-3p
- hsa-miR-548ay-3p
- hsa-miR-548c-3p
- hsa-miR-548s
- hsa-miR-548t-3p
- hsa-miR-5591-5p
- hsa-miR-5681a
- hsa-miR-591
- hsa-miR-599
- hsa-miR-6077
- hsa-miR-612
- hsa-miR-616-5p
- hsa-miR-642b-5p
- hsa-miR-6501-3p
- hsa-miR-6512-3p
- hsa-miR-6514-3p
- hsa-miR-661
- hsa-miR-6720-5p
- hsa-miR-6726-5p
- hsa-miR-6730-5p
- hsa-miR-6733-5p
- hsa-miR-6739-5p
- hsa-miR-675-5p
- hsa-miR-6768-3p
- hsa-miR-6770-5p
- hsa-miR-6771-3p
- hsa-miR-6811-3p
- hsa-miR-6847-3p
- hsa-miR-6849-3p
- hsa-miR-6859-5p
- hsa-miR-6860
- hsa-miR-6866-5p
- hsa-miR-6883-3p
- hsa-miR-7-5p
- hsa-miR-7515
- hsa-miR-764
- hsa-miR-766-3p
- hsa-miR-7977
- hsa-miR-8082
- hsa-miR-877-5p
- hsa-miR-920
- hsa-miR-939-3p
- hsa-miR-96-5p
- hsa-miR-98-5p
